PMC3070844__F3
Homo sapiens, Harmonizome dataset PFOCR Pathway Figure Associations 2024

Top-scoring network created by Ingenuity Pathway Analysis (Pathway Figure Optical Character Recognition, )

Study: PMC3070844
Link: https://pfocr.wikipathways.org/figures/PMC3070844__F3.html
Set type: pathway
Association: protein-pathway associations extracted from figures in published literature
Measurement: association by literature curation

Genes (9):
- NPM1 (nucleophosmin 1)
- HYOU1 (hypoxia up-regulated 1)
- PRDX4 (peroxiredoxin 4)
- SERPINB2 (serpin family B member 2)
- ANXA2 (annexin A2)
- PPP2R1A (protein phosphatase 2 scaffold subunit Aalpha)
- G6PD (glucose-6-phosphate dehydrogenase)
- TALDO1 (transaldolase 1)
- SERPINH1 (serpin family H member 1)
